# compound 9 [PMID: 26006010]

Organism: Homo sapiens
Source: Probes & Drugs

Targets (8):
- BLK (BLK proto-oncogene, Src family tyrosine kinase): inhibitor; biochemical pActivity 7.17
- RPS6KA3 (ribosomal protein S6 kinase A3): biochemical pActivity 9.27
- ERBB4 (erb-b2 receptor tyrosine kinase 4): inhibitor; biochemical pActivity 7.19
- BTK (Bruton tyrosine kinase): inhibitor; biochemical pActivity 8.72
- TXK (TXK tyrosine kinase): inhibitor; biochemical pActivity 7.39
- TEC (tec protein tyrosine kinase): inhibitor; biochemical pActivity 8.47
- EGFR (epidermal growth factor receptor): covalent; biochemical pActivity 7.7
- BMX (BMX non-receptor tyrosine kinase): inhibitor; biochemical pActivity 8.12
